# HEK293

Organism: Homo sapiens
Source: Harmonizome dataset BioGPS Cell Line Gene Expression Profiles
Set type: cell line
Association: gene-cell line associations by differential expression of gene across cell lines
Measurement: gene expression by microarray

Established from a human primary embryonal kidney transformed by adenovirus type 5. (BRENDA Tissue and Enzyme Source Ontology, BTO_0000007)

High expression (869):
ZNF223, ZNF215, ARID3B, MAGOH2P, MC2R, MEP1B, ANOS1, INSM1, USP18, PEX11A, GPLD1, CASQ2, ZNF711, HOXD11, HEY2, GRM6, SNHG20, ADAP2, TMPRSS5, ZNF516, INSR, CYP27B1, ICOSLG, TAC1, HAO2,
CCR5, ASTN1, GRIN2B, ADH7, MPO, IRF7, ALX3, RSAD2, SLC30A3, SRGAP3, PRPH, IFIT2, MAP1LC3C, CTAGE11P, RAB11FIP3, CCDC177, BCORL1, ZNF107, ETAA1, VPS4B, MAGT1, PHF2, USP6, RDH14, SMAP1,
THAP10, INHBC, UBA2, NDOR1, NUP153, SMC1A, C1QBP, RBBP7, DDX52, MAP2K4, ANKRD46, PLA2G10, RCN2, EIF1AX, MBD5, ZNF267, C9orf40, YRDC, ATP5F1A, STK26, RPS15, LIN37, WASF1, TEDAR, PIN4,
MATCAP2, ELSPBP1, PMAIP1, TRAPPC2, LTN1, WDR45B, CETN3, ACTMAP, COX5A, RBM42, IFIT5, ENPP4, YTHDF2, CASP7, ZCCHC8, CDK16, TSNAX, KIFBP, TM2D3, ACADSB, DZIP1, RNF38, PPOX, ENTR1, NKIRAS2,
DOLPP1, GTPBP2, VPS13A, INPP5E, CDC23, HERC5, SLC25A17, EP300, VWF, HSPA1A, USP9X, NOVA2, ZNF536, SLC66A3, SAYSD1, RLN2, NELL2, AMH, ZNF136, IFI44L, SH3GL3, HOXA1, FZD3, NTNG1, POMGNT1,
NUP62CL, YIPF4, PRDM4, HIRA, UBE2D2, FAM8A1, HAUS5, DEFB126, SRSF2, TJAP1, RPA2, ZNF302, MIS12, SESN1, TMEM11, LRRC47, PEAK1, PSMC3IP, OR1D2, PRRG1, BRD1, CAAP1, UBE2D1, MRPL12, BTBD1,
RAB9A, TOR1A, DHTKD1, FBXL14, ADSS2, CDIPT, CHERP, UBE3C, MYBBP1A, CUL3, HECA, DCSTAMP, SAXO6, DDX3X, C1D, CNIH4, JADE3, SCML1, ELOVL4, BTG3, XKR8, POMT1, HDAC2, E2F3, CHFR,
FBXO5, CASP8AP2, NUP133, SMNDC1, MED24, EPB41L3, C2CD2L, FECH, SP2, ARID4B, ZNF45, ISOC1, MAGEF1, NIPSNAP2, SNF8, YEATS4, RNF138, RHOT1, BSDC1, PRKAA2, LRRC31, ULK2, EIF2AK2, MYO1F, TSPAN12,
ISL1, CGA, KCNJ3, RAI2, ODAD2, ARHGAP44, IFI6, RIGI, C8ORF60, NCAN, MARK1, IRS4, PLA2G3, ZSCAN16, EFNB3, CDK5R1, DIPK2B, ADAMTSL4, PRDM13, RHD, ZNF529, GNAL, PGBD5, XIST, ZFP30,
PRDM11, JUN, EDA, SENP3, PIK3C2A, RADX, FKTN, EXO5, TBXT, CHMP5, FOXF2, PIK3C3, BNIP2, OR7E19P, UBE2B, ZDHHC13, DAZAP1, ZNF764, RPL39, ZBTB24, HTR1E, SMARCD2, DNAI1, PIGN, MYL3,
UBE2G1, ID4, SCML2, ALMS1, SPIN2A, TDG, ATG4B, IFIT1, NKRF, TAF11, RAD51AP1, ZBTB39, MED14, PSIP1, DNA2, DHX40, SUMO1, NPAP1, AIRIM, RPL6, PLS3, RANBP17, SNRPB, HOXA10, MMUT,
GFOD3P, GLA, KCNQ3, HNRNPK, EIF2AK1, EMC6, CAMKMT, ZNF428, CRLF3, RPS19, PPP3CB, CDK8, KATNA1, H4C7, ISG15, IFIH1, AUNIP, RPS4X, NFATC2IP, KMT5A, ZNF207, ALG13, UNC50, PAX2, FBXO28,
HNRNPAB, THRB, DONSON, SMPD2, GATA6, UBE2E1, DLX2, PFAS, ZNF222, ZBTB16, ZNF227, KLK2, ZNF571, LRIG2, TSPYL2, DSC3, EMX2, PAIP2B, SLC22A11, POU4F1, SLC67A2, ANKRD6, BACH2, OTULINL, NTRK2,
CYP2B6, TTR, GP1BA, DDX60, CYP1A2, OFD1, SMCHD1, ZNF768, POLR2A, STEEP1, ZNF200, KDSR, ZNF146, TASOR2, TMEM147, SIX6, PHLPP2, GCA, HMGN3, GCC2, GNG10, DENR, MC4R, KLHL7, CSTF3,
RPL23A, GLS2, RBM3, CPT2, SCAF8, PHIP, RNF8, MIS18A, CRTAC1, RET, KCTD13, SBF1, RTCA, NAA10, HMG20A, LBR, EXD2, RAP2C, PKIA, SSNA1, TAF5, PARP1, ZNF573, NOL4, SPAST,
CHUK, PRL, PSMG1, P3H4, GMNN, FPGT, FGD1, RECK, IRGQ, PAF1, BTN2A2, WDR11, ERCC3, POLR2I, TSPYL1, HOXC6, DHFR, TSPAN3, ZNF226, LARS1, GDF11, AKIRIN1, ZCCHC10, MTR, BICRA,
EEF2, FCGR2C, SERBP1, NPTN, FKBP1B, FUBP3, FMR1, CREG1, CPE, CARD8, PSTPIP2, MATR3, GJD2, PASK, PURA, SH3GL2, ZNF177, TENT5C, NOS1AP, CXCL10, FAM184A, ZNF142, HOXD9, SLAMF1, ZIM2,
RPRM, SLC4A1, DEFA5, ADAMTS13, NEO1, DEGS1, GJA5, CD5L, HDAC3, CDO1, MCTP2, CKB, HOXA5, ALOX12, KIAA0319, PAIP1, PHOX2A, PRTN3, RPL36, UQCRFS1, PBLD, GK2, ASIC1, PRPSAP2, FAM53C,
SHLD2, SLC4A1AP, LALBA, PRC1, ATP11B, PIN1, TAS2R3, FDX1, HMGB2, BCOR, KIF18B, PTPN13, LSM14A, CENPQ, ILKAP, ENTREP3, VBP1, UBB, RPS2, HOXC4, ID2, SALL2, RETREG3, BICDL1, MMP27,
PRDX4, ESPL1, DYNC2LI1, ALDH5A1, PRPF38B, TBCB, NSL1, PLAG1, WIF1, PIGP, PHKA1, PRPF8, PAXBP1, GPS2, GTF3C5, ZBTB18, AACS, CHAF1A, PIP4K2C, FXN, PITPNA, FLOT2, POLR2J2, PUS7L, PPM1D,
ATF3, CCDC59, FGF13, HEY1, ZNF224, RPL23AP32, CMTR1, KDM6A, TIMELESS, RPL27, MANEA, TMEFF1, CNTNAP2, CCDC81, CSK, MMP19, DMD, SOBP, ZNF204P, CSAD, C3orf52, JMJD4, SOX11, TXLNG, EFHD1,
CALCB, CD27, GPC3, GLDC, HOXC11, MLLT3, ATP6V0A2, ADAMTS9, GRTP1, BRD2, MVB12B, HPS6, CABYR, GATA3, ZNF324B, MKRN2, DOP1A, SNAPC5, NUP88, RRH, TSPAN32, SNAPC4, STAT1, OAT, FRMD8,
TNFRSF25, OSR2, MSX1, SSTR1, SUGP1, HOXA11, LMBR1L, AIMP2, RNPS1, LSM5, OAZ1, CROCC, CCNJ, PRR14L, WASF3, OR1G1, PSMB6, WRNIP1, CA2, KPNA6, ICE1, B4GALT2, LOC100506469, ZCCHC2, BMPR1A,
RNF103, STIL, DARS1, NAA16, LECT2, TIAM1, EI24, ALG6, MAP3K3, S100PBP, HEBP2, ASB13, SLC24A1, MSL1, KLHDC3, HMGN1, DCTPP1, FBXO9, ST13, RMC1, MELK, TRMT11, SDHAF1, CEP290, TBR1,
FUS, MICB, CPVL, SP110, MYO1D, KRT33B, GSPT1, TRIM31, GNE, OPRK1, TFAP4, OR52A1, PSMD8, AKAP17A, CRHBP, PARPBP, NDRG2, YARS2, PARP12, ELP5, KLHL23, BRD3, KRTAP1-1, SIRT5, OR7A5,
CAMSAP1, FAM50B, KPNA2, RP2, DFFB, CEACAM5, CCDC68, KCNJ8, RNASE3, COL21A1, ATP8A1, ADCY2, CELSR2, SRPK1, SCAPER, HIC2, TMEM38B, CAPN7, KCNE1, IL10RA, GRK6, TBL1Y, MEPE, ITGAE, TRMT13,
MACROH2A2, SRSF9, ZNF576, GLUL, CCDC181, TTC33, HAUS6, TRIP13, BBS4, DLEU2, KIF11, KRT24, SELP, SYNGR4, COX11, PPP4R3B, TRIM46, SRP9, CTR9, BTN2A1, RNF128, APOL5, MTMR1, COA3, RNF187,
ZNF266, RRAGD, OR2B2, SLCO4C1, CEP170B, FBL, PITRM1, SYNJ1, DTL, PF4, HCG4B, PPM1B, ADAMTS1, HMGN4, IL33R, CD2AP, STUM, DNAJC6, C17orf75, TTC13, CEBPA, APBB1, DSCAM, MAD2L1, ZFYVE16,
BBS10, KAT2A, KCTD3, HDDC2, RNF39, LOC100130331, MYOZ3, SYT13, MAGI1, UTF1, TENT4A, USP33, TYMS, RAB11A, NOTCH4, CA5A, CPSF6, DACH1, PCSK6, ESRRG, H2AC11, NPTX2, IFIT3, ADGRG2, GUCY1A1,
GRK3, NUDT13, KIF5C, PCDH17, ANP32A, A1CF, B4GALT3, HTATSF1, RAB36, PHF8, CARD9, RHBDD3, MCMBP, APAF1, NENF, ZNF74, NGRN, RPLP1, TOMM20, ZNF184, SON, CACNA2D2, RAVER2, TMEM50A, GTPBP4,
DCXR, WWP2, PRR14, MRPL28, PTBP1, OBI1, TAS2R16, TUBB2B, AURKB, ZMAT5, MTCH1, NPAS3, CEP76, SETD1B, SLC66A2, TRIM52, ARF1, ASB6, EPS15L1, DUSP14, ATP13A1, ATAT1, CIAO1, RWDD3, FSTL4,
PTPRD, CDC25A, PPM1H, PCNA, IARS2, TMEM183A, ANKS1A, SCGB1D2, PSMD3, SPON1, TLE3, ELAVL1, IFT27, ADCK2, POMC, PSENEN, CDC34, ARRB2, SPACA1, IL25, CSPG5, LAIR2, ZBTB25, MAZ, ANGEL2,
LINC01558, ALDH9A1, ATP5MC2, MRPL20, HES1, SULT1A2, KLHL20, C2CD5, OR10J1, REEP2, USP36, UBE2E3, ENGASE, EVI5, SEPHS2, SUB1, TIMM22, CSF2RB, RAP1GAP2, RPL23, SLC6A2, FAM234B, ZNF512B, SEMA3G, MED23,
MIEF1, ORC2, DUS1L, WBP11, GPR50, COX10, LMNB1, ORC3, TRAF3IP3, UGT2B28, PRODH, FZD10, EN2, ALDH1A2, COL4A6, BTG2, OAS1, OASL, IDO1, DMBT1, PPP2R3B, BMP2, HOXC5, COCH, CASP2,
ZNF273, ATPAF2, PCMT1, TRIM36, CLN8, PRKAR2B, GABBR1, ZBTB10, KMO, MORF4L1, PRPS2, LPGAT1, BRCA1, ANKRA2, LZTR1, CSNK1D, AOC2, ERAL1, MOS

Low expression (347):
FOXP3 HROB TMX1 GSK3B RHOA DECR1 RNF121 TMEM258 ZNF148 NCK1 MBTPS1 ATP5F1E TRPC4AP MTCH2 OSTF1 OSER1 ARHGAP32 TFB2M CERT1 TMEM248 COPB2 TPMT FAM20B ST3GAL1 ST3GAL4
PNKP PRORP EPO AMDHD2 TRAPPC2L HSPG2 CUL9 DERL1 CDK5RAP1 MAPRE1 TNNI3 CTNNBL1 SELENOT EML3 SNX5 PRRC1 MNAT1 PPP2R5E SS18L2 CAT OCEL1 SRPRB QTGAL ERG28 CDK7
EIF6 ETFB HERC4 COX4I1 RAB2A BSCL2 ETHE1 NFKBIE ACTR5 TBL1XR1 FKBP2 RIPOR1 PRPF3 FBXO2 AQP6 LTBR VAC14 MAP4 RPL36AL NOP10 THOC7 SH3BGRL3 PER1 DDX27 PIH1D1
MRPL17 C11ORF48 EDEM2 PSMB10 EMC3 SLC12A9 TOM1 UBXN1 SSH3 TCF25 PSME2 SERINC3 EEF1A1 UBE4A FTL TMEM208 RPS20 METAP1 CYTH3 POLD4 INTS6 COMMD10 EPS8L1 SEC62 PLEC
EHD1 SLC5A3 CDK2AP2 MED21 MPV17 RTF2 TSSC4 OGDH CYTH2 FSTL3 SNAPC2 WNK1 PVR SIPA1 PAPSS1 ATP6V1C1 CPTP NEDD8 REEP5 NCBP2 PCMTD2 TXNRD1 UCKL1 UQCC1 SEC61G
ZFPL1 MBNL1 ASXL1 KPNA4 POFUT1 SMYD3 SHC1 ERGIC3 KBTBD2 MUS81 TINAGL1 SEPTIN9 MT1E SLC35C1 PCYT1A SLC26A1 NFKB1 NDUFB4 EIF3H TPD52L2 PLPPR2 TM9SF4 DDX41 ARFGEF2 DHRS7
MRPS22 PTDSS2 TBC1D1 GTF3A CAPRIN1 RIN1 GSTK1 TLN1 ARF4 CLDN9 BCAR3 SNX1 ESD PCBP4 PABPC1 ARPC1B OXSR1 ATG13 KRT8P12 CALU NQO1 MLEC PARVA FTH1 ATP5PD
MPHOSPH6 GRPEL1 POLR2C DPAGT1 TAF12 NGLY1 COMMD9 SNW1 MYD88 ARL6IP5 TREX1 NAP1L4 PSMD5 CD44 BCL2L1 C14orf93 SYMPK HSPB1 APEX2 RPL24 SH3BGRL GOLGA2 TNS3 S100A6 LARP7
PUDP MAPKAP1 PEX6 TRAPPC4 RBMS2 LAMTOR5 MMP14 ABCA7 NMD3 NDUFA6 TALDO1 RSRC1 IL13 SLC25A32 SLC25A20 PPIA ATG3 NFKBIA RNF114 EXOC5 CREB3 CD59 KIFC3 CLIC1 FAM111A
PPME1 ARAP1 RABEPK HSF1 ERBIN SLC35H1 ECHDC1 TRIP12 SSR3 DHRS1 RIC8A TOP6BL PIEZO1 VDAC1 AFF1 CFL1 THYN1 PMM2 CNOT4 ZC3H7A CNPPD1 PARL LIMS2 ARPC2 VPS11
SREBF1 LMNA DGAT1 RPS13 DAD1 RPS27 ABHD10 PTCRA CDC42BPB FADD CLP1 VAT1 TICAM1 UBXN4 DUS4L API5 POLR1C SPOUT1 PTPA FOSL1 ATP6V1D TUG1 ACTG2 TRIP11 PSMA7
ANKRD11 SSR2 LDHA NCOR2 LAMTOR2 UBR4 UNC93B1 VSTM4 DLGAP4 KIAA0586 CRABP2 UGP2 KDELR3 INSIG2 RIOK2 NUDT9 M6PR RGS19 CHD8 GAS6 USP4 UTP11 ACTN1 TNPO3 NBN
SPAG4 RSRC2 TSPAN4 FIS1 POLR2K BIN1 FAM174C AQR BORA NCBP1 PAK2 KTN1 RPSA DRAP1 ETV5 BLCAP MC1R MFN1 MKKS CRH SFTPC CNN2 CLPB FTH1P5 GANAB
SQSTM1 PTPRO ARPC1A DNAJC15 NOL3 PPP1R14B PRPF31 MGAT4B COMMD3 NUDT21 GAS2L1 RHOG SEC61A1 GRHPR CDC42SE1 PAAF1 LGALS9 WDR74 ARMC1 TTPAL CAPN1 JADE2
